GO term: perikaryon
Species: Bos taurus
Database: Gene Ontology annotations
Description: The portion of the cell soma (neuronal cell body) that excludes the nucleus.
Identifier: GO:0043204
Parent terms: is a cellular anatomical structure; part of neuronal cell body
Aspect: cellular component
Evidence codes: EXP inferred from experiment; IBA biological aspect of ancestor; IEA electronic annotation; ISS sequence or structural similarity

Genes annotated directly (5):
- ADCYAP1 (adenylate cyclase activating polypeptide 1): is active in, IBA
- GHRH (growth hormone releasing hormone): is active in, IBA
- GLRA1 (glycine receptor alpha 1): located in, EXP PMID:11178872; IEA
- TH (tyrosine hydroxylase): located in, IEA | is active in, IBA
- ZPR1 (ZPR1 zinc finger): located in, ISS

Genes annotated directly: located in, IEA (40):
- ASTN2 (astrotactin 2)
- ATOH7 (atonal bHLH transcription factor 7)
- AZIN2 (antizyme inhibitor 2)
- CACNA1C (calcium voltage-gated channel subunit alpha1 C)
- CDK5 (cyclin dependent kinase 5)
- CIB2 (calcium and integrin binding family member 2)
- CIB3 (calcium and integrin binding family member 3)
- CPNE5 (copine 5)
- CRMP1 (collapsin response mediator protein 1)
- CTNND2 (catenin delta 2)
- DIP2B (disco interacting protein 2 homolog B)
- ELAVL4 (ELAV like RNA binding protein 4)
- FMR1 (Fragile X messenger ribonucleoprotein 1)
- HDAC6 (histone deacetylase 6)
- KCNB1 (potassium voltage-gated channel subfamily B member 1)
- KCND2 (potassium voltage-gated channel subfamily D member 2)
- KLHL24 (kelch like family member 24)
- LOC538810 (solute carrier family 2, facilitated glucose transporter member 3-like)
- LRIT3 (leucine rich repeat, Ig-like and transmembrane domains 3)
- LRRK2 (leucine rich repeat kinase 2)
- NAV2 (neuron navigator 2)
- NEURL1 (neuralized E3 ubiquitin protein ligase 1)
- NEUROG1 (neurogenin 1)
- NGFR (nerve growth factor receptor)
- PTPRS (protein tyrosine phosphatase receptor type S)
- RGS8 (regulator of G protein signaling 8)
- RTN4R (reticulon 4 receptor)
- RTN4RL1 (reticulon 4 receptor like 1)
- RTN4RL2 (reticulon 4 receptor like 2)
- SEMA4F (ssemaphorin 4F)
- SHTN1 (shootin 1)
- SIRT2 (sirtuin 2)
- SORCS2 (sortilin related VPS10 domain containing receptor 2)
- SYAP1 (synapse associated protein 1)
- TBC1D24 (TBC1 domain family member 24)
- TMEM100 (transmembrane protein 100)
- TMPRSS11C (transmembrane serine protease 11C)
- TOP1 (DNA topoisomerase I)
- UBXN2A (UBX domain protein 2A)
- WDFY3 (WD repeat and FYVE domain containing 3)

Genes annotated directly: located in, IEA; ISS (7):
APP, CPLX2, G3BP1, MYO1D, OPRM1, SLC2A3, SMN2

Genes annotated directly: located in, ISS; IEA (21):
- CDK5R1 (cyclin dependent kinase 5 regulatory subunit 1)
- CIB1 (calcium and integrin binding 1)
- CPLX1 (complexin 1)
- CPNE6 (copine 6)
- DBNL (drebrin like)
- DHX36 (DEAH-box helicase 36)
- FYN (FYN proto-oncogene, Src family tyrosine kinase)
- GAP43 (growth associated protein 43)
- KCNB2 (potassium voltage-gated channel subfamily B member 2)
- KCNH1 (potassium voltage-gated channel subfamily H member 1)
- KCNK1 (potassium two pore domain channel subfamily K member 1)
- NPPA (natriuretic peptide A)
- PRPH (peripherin)
- PTPRN (protein tyrosine phosphatase receptor type N)
- RACK1 (receptor for activated C kinase 1)
- RCVRN (recoverin)
- RNF112 (ring finger protein 112)
- ROGDI (rogdi atypical leucine zipper)
- SCN1B (sodium voltage-gated channel beta subunit 1)
- SEPTIN14 (septin 14)
- SLC4A10 (solute carrier family 4 member 10)
